Gene set: SRSF11
Species: Homo sapiens
Database: Harmonizome dataset Pathway Commons Protein-Protein Interactions
Description: serine/arginine-rich splicing factor 11. This gene encodes 54-kD nuclear protein that contains an arginine/serine-rich region similar to segments found in pre-mRNA splicing factors. Although the function of this protein is not yet known, structure and immunolocalization data suggest that it may play a role in pre-mRNA processing. Alternative splicing results in multiple transcript variants encoding different proteins. In addition, a pseudogene of this gene has been found on chromosome 12.[provided by RefSeq, Sep 2010] (NCBI Entrez Gene Database, 9295)
Link: http://www.ncbi.nlm.nih.gov/gene/9295
Set type: interacting protein
Association: protein-protein associations from low-throughput or high-throughput protein-protein interaction data
Measurement: association by data aggregation

Genes (1354):
NOB1 CNBP NRF1 SMC4 ANLN CALD1 NSUN2 NBN CHERP KRT9 GABARAPL2 HSP90B1 POLR2I MAX MATR3 RPL10A PPP2R1B YY1 MRPL11 CSNK2A1 FTSJ3 GTF2B EPPK1 DCTN2 NELFB
TFB2M HIRA NUP58 RPS6KA4 LIN7C DOCK2 NPM1 TWF1 MRPL18 ATP5PB FEN1 SEPTIN2 INPP5D BUB3 UPF2 DOK1 YAE1 MTDH PPIA E2F1 COLGALT1 PRKAG1 NARS1 NUP93 S100A10
CDK1 HADHB EIF3L PIP4K2A BCL2L2-PABPN1 DDX21 NSRP1 NOP16 PDXK ACTB HSPB1 HSPA9 SRP19 KYAT3 PURA PRPF31 NOP14 SMARCC1 DKC1 FLOT2 CDK2 SLC1A3 TRIP12 DDX3X SNRPD1
POLD2 RPL27A GVINP1 SMARCA5 PDIA5 PDCD6 TAF9 EPB41 ATP5F1C NDC80 DDX50 DHX15 GM2A GPKOW RPS25 KBTBD3 GABARAP CIRBP PRDX1 AAAS FAM120A ARFGEF2 NUCKS1 PTBP3 MYBBP1A
CDC16 SF3B4 U2AF2 RPL26L1 GUF1 DAP3 LSM4 IGF2BP3 NSUN5 TUBGCP3 RPL23 DHCR24 EIF3B UBA5 RPP38 FGFBP1 KRT33B ENAH AP1B1 EIF3G PDF H2BC21 KIFBP HNRNPF RPL18
RPL5 SHROOM3 PFKP TUBG1 PSMC4 NUP133 MAGED2 NOC4L MRPL15 FLNA NNT HNRNPM INTS13 ACIN1 HNRNPAB YTHDF3 ABCF3 CLTCL1 RPL30 HNRNPA3 RNPS1 KIF2C HNRNPD TAF1 PPP1CC
LRRC40 CAPZA1 DIAPH1 FASN HARS1 MRE11 EHD4 EIF3C NEK9 EIF3D CDSN RPS20 RPP30 HSPA8 RAD21 PSMC2 XRCC6 HSPA5 ATP5PD LMNA DSG1 GSPT1 HNRNPLL ETF1 BTAF1
LGALS3BP STBD1 EIF3A TSLIG3B GSDME ATAD3A PHGDH POM121 KRT2 DNAJC13 EPB41L1 NUP85 GTPBP1 AZGP1 ATP5F1A YTHDC2 RPS9 POLR3A PCNA SUB1 LSM3 EXOSC5 CDK3 ILF3 MYH9
RPS15A MLKL CAPRIN1 KMT2D FXR1 PNPLA6 TSR1 SNRPC TAF12 AGMAT CHCHD1 SRP9 KRT85 DARS1 ACTL6A SRPRB DOCK1 DARS2 RPS8 UBE2M AFG2B LARS1 NUP50 EIF4B PDIA6
RAVER1 RPL13 RPL28 CCDC88C DOK7 H1-2 RBM27 SF3B1 PRKDC RBBP7 FUBP1 IQGAP1 LAMA5 CLP1 EXOSC10 SMARCD1 PABPN1 UTP3 EXOC7 KRT16 SUGT1 BUB1B GRB7 PSMD12 TRMT61A
RPL10 HDAC2 DDOST EIF3I HSP90AA2P ZC3H15 KARS1 POLR2H ARG1 IPO5 STRAP WDR62 RBM39 AURKA TSLIG3A MRPS11 HNRNPA1 NUDT16 HSP90AA1 COPS3 ARID1A BUD31 DDX18 TBC1D2B NELFCD
PELP1 PARVB INTS3 SETX MSH6 SMC1A DPY30 KHDRBS1 PLK1 ATP6V1G2 SSBP1 TMT1A IK RCBTB1 TPBG UTRN RPS27 HNRNPR EEF1A2 RANGAP1 NOP9 CPSF6 NEDD4 EEF2 GTF3C1
RBM14 A1CF ADD3 HSPA7 DUT DNAJA1 PUF60 DDX6 DNAH1 TSN CPSF1 SHMT2 NCBP1 H2AC4 UFL1 CELF2 TLN1 SMARCAD1 POLR3C RPL19 VSIG8 POLD1 SRSF1 SNRNP70 LUC7L3
DSP KEAP1 XRCC5 RPL21 HSPE1 SSR4 ETV6 DYNC1LI2 ZMPSTE24 KRT82 MRPS25 BUD23 NIPBL ETS1 UNC45A KDM1A UBC IGF2BP2 ORC3 DMAP1 PPP1R10 WDR18 TRA2A PUM2 RPL10L
NMT1 WDR6 IFI16 TRIM45 CDC23 FTO SRP72 NIPSNAP2 NUFIP2 FYTTD1 DCTN1 AP2B1 CCT7 COBLL1 EIF3K SYMPK IMPDH2 RPS15 SEPTIN9 DIDO1 RPL3 SUPV3L1 SMARCA2 CKAP5 RPLP0
NME2 SPATS2L CCT3 ANK2 ATP5F1D PSMC6 UBA52 TP53 YARS2 POP1 NOC3L OPA1 HIP1R KRT13 MDH2 GTF3C4 HNRNPH1 LIMS1 MTPN CSTF1 PSMD3 ABT1 COPB2 SMC2 ACTR1A
RBBP5 CDK6 EFTUD2 PSMD13 MRPL48 RBM3 PRRC2A MRPS18B TUBGCP2 SDAD1 SRSF5 PAIP2 GNL3 RPS26 CDC5L DSG4 MAP2K2 ENO2 CAPG LIN7A RANBP6 CCT6A RBM45 CNOT1 FLG2
HNRNPC COPS6 KRT6C S100A9 SNRPA1 RPS4X VASP BRIX1 RPL8 NUP107 PACS1 ANXA7 LSM2 RPL36A SRSF3 LSM1 DDX19B LARP1 MAP2K7 POGZ KRT78 CTSA SEC31B PRPF8 NFIC
RPS6KB2 MRPS31 STRBP YWHAG INTS1 TTK CNP KRT77 NUP188 GPC6 TJP1 PRPF19 HSPA4 CCT2 SRSF7 RPL15 TBL2 RPTN CSNK1A1 SART1 SDF4 DDX3Y MCM5 ASPH MRPS35
FBL HLTF MAGT1 MARCKSL1 CTNND1 TIA1 AKAP8 PBXIP1 KRT75 RAD50 DDX46 ARF4 DBR1 PRKCI PFKM MICU2 DDX42 SLC3A2 PKP1 LARP4 ESF1 AGO2 ZCCHC8 RPS3A RBMXL2
SRRT PRPF40A CAVIN1 DDX39B DDX17 SRRM2 SRSF4 H4C6 NDUFB4 PUS7 SCYL2 CDK5RAP3 SYNCRIP CPNE3 FASTKD2 ZNF787 ARHGEF2 SMAD2 MTREX MCM3 KRT76 TBL1XR1 NAP1L4 ACAT1 CPSF7
CALR RAD18 DYNC1LI1 PRPF4 PCMT1 TOP1 RPS13 YWHAZ NAA38 TRIM55 GTF2E1 SRRM1 ARHGEF1 SFPQ ZCCHC3 DDX24 CTNNA1 FANCI FAR1 TARDBP POLD3 H1-0 MME NUP153 POLR2B
NBR1 MRPS12 CAVIN3 GUCY2F NCAPH PSMD11 RALY DECR1 SMARCAL1 SQSTM1 UPF1 NOLC1 NOC2L APBB1IP PLRG1 NUP210 THOC6 SCAF11 RIF1 SF3B3 RFC1 TRIM29 RO60 ANKFY1 CHD7
CKAP4 NUP160 PSMD2 RBM4B ORC2 SERBP1 RPS3 AP2A1 RTCA GNA14 NELFE DDX19A NDUFA10 DHX30 RPS10 EIF4A1 LRRC15 TRMT2A EEFSEC RBM42 CPSF4 LYAR HNRNPH3 ZNF592 SRP14
THRAP3 RPL11 PPP3CB BZW2 RAE1 EIF4H NUP88 PKN2 ATG7 NCAPG PARP4 ASCC3 HSPA12A RPL4 H1-4 THUMPD1 GPI SLC16A1 NR2C2 ACTR2 MSH2 MAD1L1 MARK2 RPLP2 HNRNPK
MRPS17 TMC1 MRPS15 SERPINB3 KRT31 PCBP2 HELLS SHCBP1 NUP214 U2AF1 BYSL HSPA4L MLH1 KRT6B CLEC4M DNAJC9 PTCD3 H1-10 MED4 TRAP1 ILF2 RAMAC NPLOC4 RACGAP1 TMEM214
CSTF3 GNL2 TUBB DNM1L PDLIM7 PKM RPL34 DEPDC7 DHX16 GRWD1 HNRNPA0 RRP1 DTYMK TCP1 PABPC1 MTA2 NOP56 SYNE1 RPSA SMURF2 EPB41L2 RPL13A EXOC4 AGO1 ATR
TUBB8 ASF1B XAB2 EPRS1 G3BP1 DDX39A ACTA2 ATRX NONO MTHFD1L PRRC2C HNRNPA2B1 LAD1 UNC80 CHD3 EIF2S2 FIP1L1 POLR1C ZNF638 GULP1 RPS7 DDX47 POP4 CAD HSPA1L
RBM15 FHOD1 VRK1 SGPL1 ZC3H4 HEXIM1 RBM17 BCLAF1 TM9SF1 RBM19 TUBA3E SNRPE H1-5 AFG2A RBM12 NUP205 CTPS1 RPL35A SSB KPNA2 ACLY C18orf32 EHD1 UBAC2 MRPS18C
BAZ1A RANBP2 MRM1 CDC27 VIM ZC3HAV1 LUC7L CRYBG1 PIN1 PNO1 POLR2C KRT80 HKDC1 RPS11 EWSR1 DDX54 TAOK1 PFN1 DDX55 THOC2 RTRAF PRPF38B RPLP1 HNRNPH2 PIK3R4
MRPL12 HSP90AB1 LRRC47 NFKB1 EIF2S3 SUPT4H1 SNW1 EXOSC6 EHHADH POP5 BLM RPL27 ALKBH5 PLOD1 SNRPB2 UTP23 ELAVL1 NR2F6 ESYT1 SUPT5H EMG1 FN1 LYZ C1QBP HSPA1B
SEC23B TIAL1 EIF2S1 UBE2Q1 SMU1 BCAS2 TTBK2 ARF5 EXOSC3 CELF1 GEMIN5 NOP2 ATXN2L NUP42 LRWD1 PLEC UTP14A AP3B1 SMARCE1 NUP54 CHD1L CDKN2AIP YTHDF2 NSF XRN2
XPO6 ZNF326 TUBB3 H1-3 NIPSNAP1 WIZ LSM7 DUS3L MAP1B MVP POLR1G MRPS14 EIF2AK2 TUT4 EEF1B2 PRDX4 DIAPH3 MOV10 RING1 MAP2K3 KRT14 IPO9 SMARCC2 INTS12 DIS3
BRD8 DDX41 SF3B2 RPL6 CTCF COPB1 KIF27 NUSAP1 IGF2BP1 SNRNP200 TRIP13 AIMP2 POLE PPP1CA G3BP2 VTN ATG16L1 RUVBL2 TUFM ADD1 SNRPD2 VCP OXSR1 ALDH3A2 CPSF2
ATP5F1B BZW1 MBD3 STAG1 LANCL1 PUS1 ATP12A DHX38 HSD17B10 P4HB EXOC3 LSG1 FUS KRT6A H3-3A RPS4Y2 NAT10 TFPI RPS6 NUCLEOLIN PBRM1 BCL7C IRAG1 RPS16 AAK1
KIF11 DDX23 VPS33B SAFB2 PWP1 EEF1E1 MRPS9 CDC42 PRP4K CCNB1 FOLH1 PCF11 SEC23A ANAPC1 RPL32 CDC73 EIF3M MRPL44 KTI12 SLC25A3 RPL24 EXOC1 CCT8 TRIM25 WDR33
RASAL3 RCN2 DDX27 KRT35 SEH1L TJP2 PAK1 ASCC2 AUH SLC27A2 YBX1 RPL23A TUBB4B CPSF3 FMR1 RPL12 SREK1 NUDT21 TMPO CSE1L KRT1 SLC25A5 KPNA1 PPIL4 RPN1
ZFP91 PDIA3 PGD ASF1A RARS2 TRMT112 AURKB NUF2 HEXIM2 FECH SMC3 PSMD1 CCAR1 POLR2A TOX4 RFC2 H2AC13 NAP1L1 U2SURP IRGQ ZRANB2 GTF3C3 EIF3F PABPC4 RBMX
KRT24 PECR TGM3 ATG4B SLIRP PAXIP1 ALYREF NOP53 PES1 SEC24C WDR77 AAMP HDLBP KCNAB2 GSTP1 HNF4A SPTBN1 PSMC3 SND1 DAZAP1 VDAC2 OLA1 MARCKS SRSF6 DHX36
RECQL RBM10 DDX28 RRP12 MAP1S MORF4L2 RPL38 TNPO1 KCTD12 ARL1 HNRNPUL2 KIF21A PTBP1 NXF1 NDUFA9 FAM234A DHX9 BMS1 CHD8 PLOD3 CSDE1 MYO15B LUC7L2 CUL3 GATAD2A
SF3B5 CLTC RPS28 RPL17 TNRC6B MORF4L1 COPA TSLIG2 AHSA1 PRDX2 COL17A1 RFC5 CHTOP GFAP ADNP SNRPG EXOC5 MRPS23 CAPZB RPL35 COPS5 LDHA JUP PSMC1 YWHAE
RPS18 PSMC5 TUBB1 LAMTOR1 HSD17B4 ATP5PO GAR1 CFAP410 MPP2 HSPH1 AIMP1 ESYT2 DDRGK1 MRPS26 USP48 FAU SRSF10 LDHB DYNC1H1 NUP98 ARAP1 SRSF2 RPS29 MCCC2 PEG3
HSPA6 SEPTIN7 SRP68 DRG1 HDAC1 KRT3 PEBP1 PPP2R1A RBM28 HNRNPL BUB1 RPL36 TARS2 RPL37 LARP4B SF3A1 PSPC1 MDN1 EML4 USP10 NHERF1 RNF2 XRCC1 GTPBP4 ILK
POLRMT WAPL RAP2B KRT10 KHSRP SNRPD3 CANX DGAT2L7P SOX15 PHB2 MED1 UBL4A CCDC86 NCAPD2 TFG TRIM28 ROCK2 SF3A2 SNRPB TXN NCSTN PLCD3 GTF2E2 RPS14 COPG2
RBM4 SNUPN IMP3 DLST FERMT1 EEF1A1 EBNA1BP2 RARS1 RPS24 PRDX3 MRPS27 LRPPRC EIF4G2 RTCB METTL13 CHD4 UBE2N SHOC2 PARVA PKP3 SNU13 UCHL5 MAP4 TSR2 MARS1
DDX5 CDK12 ATP5MF ARCN1 EIF3H RBBP4 EIF3E RPL7 RBM34 MRPS2 TRA2B PFN2 CSTF2 KCNAB1 SNRNP40 RPL7A TAF15 MDM2 PRMT1 CSK CAMK2G POTEH TRIM21 RIOK1 RPL31
PCBP1 LRRC59 PRDX6 WDR5 BABAM1 KRT71 NCAPD3 GAPDH CKB DNM2 NCOR2 DPF2 DNAJC10 RAB11FIP5 THOC1 HSPD1 SNRPF TMEM160 TFAM USP7 TUBA1C NUDT1 RFC3 SDHA PICALM
UBAP2L CAND1 NCOR1 TPR SON ENO1 DHX8 SPTAN1 CDK9 SNRNP27 RXRB HMGB3 MICU1 RPL14 NIBAN2 RPL26 USP39 ALB RPS17 KPNB1 MRPL41 PRPF6 SERPINH1 PNN NUP43
ERI1 MOGS MRPS34 ATG3 MPG RPS2 STAU1 HPSE NARS2 PAK4 LDLRAP1 NOA1 RPS19 MRPS7 PRPH RBM26 CUL1 CHEK1 GPATCH4 KRT5 HP1BP3 ANXA2 DNAJB12 PARP1 SAP18
AP2M1 AKAP1 SRP54 NFATC2IP CWF19L1 THAP11 FAHD1 GTF2I ERH HNRNPUL1 STIP1 UHRF1 RPL22 KIF4A IARS1 EEF1G TSG101 PRPF3 SMN2 PUS7L MTHFD1 DECR2 RSL1D1 CCT5 GARS1
MGME1 POLDIP3 HNRNPU NACC1 SMCHD1 HYOU1 RPS12 KIF2A H2BC13 NOM1 EIF4G1 ABCF1 NUP62 TCERG1 LSM6 PEG10 POLR2E AGL GEMIN4 PATL1 MRPL40 WBP2 HACD3 NUP35 C19orf53
PHB1 ACTBL2 AQR CPT1A SACK1F CARM1 GCN1 MRPS28 GTF3C2 FAAH EXOC2 POLR1A GTF3C5 COPG1 CCT4 RCOR1 MAP4K4 MYC HNRNPDL EXOSC4 IRAK2 GATAD2B SLTM CSTA PAICS
HARS2 HMGB1 PUM3 SMARCB1 TUBA4A TERF2 TRMT6 GTPBP10 SNRPA RFC4 LONP1 RUVBL1 MPHOSPH10 ATIC NR2F2 RNMT RPS5 QARS TRUB1 HBS1L HADHA CTTN LSM14A MPO AHNAK
LSM14B RBM22 CCNT1 HTATSF1 FUBP3 METTL1 RPS23 YBX3 NUP37 PYGL EIF5B SRSF9 TGM1 VASN SF3A3 LIG3 HMGB2 DDX1 ATM ARMC10 MIF API5 DDX56 EIF4A3 NUDC
EPS8L2 NUP155 SMARCA4 PDCD6IP
